# Sotos syndrome

Organism: Xenopus tropicalis
Source: Alliance of Genome Resources disease annotations
Evidence codes: IEA electronic annotation

A syndrome that occurs rarely and is characterized by excessive physical growth during the first 2 to 3 years of life and that has material basis in heterozygous mutation in the NSD1 gene or deletion in the chromosome region 5q35 that includes the NSD1 gene.

Associated genes (3):
- nsd2 (nuclear receptor binding SET domain protein 2): implicated via orthology, IEA based on NSD (Dme)
- nsd1 (nuclear receptor binding SET domain protein 1): implicated via orthology, IEA based on NSD (Dme), NSD1 (Hsa)
- nsd3 (nuclear receptor binding SET domain protein 3): implicated via orthology, IEA based on NSD (Dme)

Identifier: DOID:0112103
Synonyms: cerebral gigantism; cerebral gigantisms; chromosome 5q35 deletion syndrome; NSD1-RELATED CONDITION; NSD1-RELATED DISORDERS; Soto's syndrome
Parent terms: is a autosomal dominant disease; is a chromosomal disease; is a syndrome; is a Multiple Abnormalities
